Relations of Homo sapiens EDF1 in MSigDB transcription factor motif sets, through Pathway Commons

EDF1 has its expression controlled by MYOD1; REPIN1.